PRRG4 (Homo sapiens): relations recorded in curated interaction databases

PRRG4 interacts with ABL2 (IntAct/BioGRID) [PMID 23873930]; ANKRD13A (BioGRID) [PMID 33961781]; AOC3 (IntAct/BioGRID) [PMID 21988832]; ARHGEF7 (IntAct/BioGRID) [PMID 23873930]; BCL10 (IntAct/BioGRID) [PMID 21988832]; BTK (IntAct) [PMID 23873930]; ERBB3 (IntAct/BioGRID) [PMID 31980649]; ERBB4 (IntAct/BioGRID) [PMID 31980649]; FYN (IntAct/BioGRID) [PMID 23873930]; GGCX (BioGRID) [PMID 33961781]; GRAP (IntAct/BioGRID) [PMID 23873930]; GRB2 (IntAct/BioGRID) [PMID 23873930]; HCK (IntAct/BioGRID) [PMID 23873930]; HDAC1 (IntAct/BioGRID) [PMID 21988832]; HECW1 (IntAct/BioGRID) [PMID 23873930]; HLA-C (IntAct/BioGRID) [PMID 21988832]; ITCH (IntAct/BioGRID) [PMID 23873930]; ITSN1 (IntAct/BioGRID) [PMID 23873930]; LYN (IntAct/BioGRID) [PMID 23873930]; MAGI1 (IntAct/BioGRID) [PMID 23873930, 33961781]; MAGI2 (IntAct/BioGRID) [PMID 23873930]; MAGI3 (IntAct/BioGRID) [PMID 23873930]; MYC (BIND) [PMID 12808131]; NEBL (IntAct/BioGRID) [PMID 23873930]; NEDD4 (IntAct/BioGRID) [PMID 23873930, 33037408, 33961781, 35044719, 37219487].
PRRG4 interacts with NEDD4L (IntAct/BioGRID) [PMID 23873930, 33961781]; OSTF1 (IntAct/BioGRID) [PMID 23873930]; PEX13 (IntAct/BioGRID) [PMID 23873930]; PTK2 (BioGRID) [PMID 33037408]; RBBP8 (IntAct/BioGRID) [PMID 21988832]; SRC (BioGRID) [PMID 33037408]; STXBP4 (IntAct/BioGRID) [PMID 26186194, 28514442, 33961781]; TEC (IntAct/BioGRID) [PMID 23873930]; UBE2K (IntAct/BioGRID) [PMID 21988832]; VAV2 (IntAct/BioGRID) [PMID 23873930]; VEGFA (IntAct/BioGRID) [PMID 21988832]; WWP1 (IntAct/BioGRID) [PMID 23873930]; WWTR1 (IntAct/BioGRID) [PMID 23873930]; YAP1 (IntAct/BioGRID) [PMID 23873930, 26186194, 28514442, 33961781, 35044719, 37219487].